# zona limitans intrathalamica

Organism: Danio rerio
Source: FishEnrichr library Anatomy GeneRIF Predicted zscore
Set type: genes predicted for the term from their co-expression with genes already linked to it

Genes (45):
ascl1a ascl1b bhlhe22 cdh2 col4a5 crabp2a cyp26b1 dbx1b dla dld dmbx1a fabp7a gap43 gbx2 gsx1 her8a hmx4 ihhb irx4a isl2a mab21l1 mkxa neurog1 notch3 nr2e1
nr2f1a ntn1b otpb otx2b pax6a pax6b pitx3 pou3f2b prdm12b rax sfrp5 six3b six6b sox2 sparc stmn2b tfap2a vsx1 vsx2 wnt2
